Organism: Homo sapiens
Source: GenCC gene-disease validity submissions

Genes (4):
- ABCB6 (ATP binding cassette subfamily B member 6 (LAN blood group)): supportive (autosomal dominant, Orphanet) PMID:22226084
- FZD5 (frizzled class receptor 5): supportive (autosomal dominant, Orphanet) PMID:26908622
- PAX6 (paired box 6): supportive (autosomal dominant, Orphanet) PMID:12721955 PMID:16604056
- SALL2 (spalt like transcription factor 2): supportive (autosomal dominant, Orphanet) PMID:24412933

Disease: coloboma of macula
Identifier: MONDO:0007351
